Curated Gene Ontology annotations of one organism
Evidence codes: IDA direct assay

L-tryptophan decarboxylase activity (molecular function, GO:0036469)
- TDC2 (Tryptophan decarboxylase TDC2): enables, IDA PMID:9225462
- TDC1 (Tryptophan decarboxylase TDC1): enables, IDA PMID:9225462; enables, IDA PMID:27432874

oxidoreductase activity, acting on the CH-CH group of donors (molecular function, GO:0016627)
- CYC2 ((S)-8-oxocitronellyl enol synthase CYC2): enables, IDA PMID:27432874
- CYC1 ((S)-8-oxocitronellyl enol synthase CYC1): enables, IDA PMID:27432874

indole alkaloid biosynthetic process (biological process, GO:0035835)
- TDC2: involved in, IDA PMID:9225462
- TDC1: involved in, IDA PMID:9225462; involved in, IDA PMID:27432874

monoterpene biosynthetic process (biological process, GO:0043693)
- CYC2: involved in, IDA PMID:27432874
- CYC1: involved in, IDA PMID:27432874

Organism: Camptotheca acuminata
